microRNA set: GO0031410 cytoplasmic vesicle
Species: Rattus norvegicus
Database: miEAA, miRWalk GO mature

microRNAs (1):
- rno-let-7d-5p
